sulfur compound metabolic process
Homo sapiens, Harmonizome dataset GO Biological Process Annotations 2015

The chemical reactions and pathways involving the nonmetallic element sulfur or compounds that contain sulfur, such as the amino acids methionine and cysteine or the tripeptide glutathione. (Gene Ontology, GO_0006790)

Link: http://amigo.geneontology.org/amigo/term/GO:0006790
Set type: biological process

Genes (319):
AADAT, AASS, ACACA, ACACB, ACLY, ACOT1, ACOT12, ACOT2, ACOT4, ACOT7, ACOT8, ACOT9, ACP3, ACSL1, ACSL4, ACSL5, ACSL6, ACSM2A, ACSM4, ACSS1, ACSS2, ADI1, AGRN, AGXT, AHCY,
AHCYL1, AHCYL2, ALDH5A1, AMD1, ANGPT1, APIP, ARSB, ARSG, B3GALT6, B3GAT1, B3GAT2, B3GAT3, B3GNT1, B3GNT2, B3GNT3, B3GNT4, B3GNT7, B4GALT1, B4GALT2, B4GALT3, B4GALT4, B4GALT5, B4GALT6, B4GALT7, BAAT,
BCAN, BGN, BHMT, BHMT2, BPNT1, BPNT2, BTD, CACNA1A, CDO1, CHPF, CHPF2, CHST1, CHST11, CHST12, CHST13, CHST14, CHST15, CHST2, CHST3, CHST4, CHST5, CHST6, CHST7, CHST8, CHST9,
CHSY1, CHSY3, CNDP2, CPS1, CSAD, CSGALNACT1, CSGALNACT2, CSPG4, CSPG5, CTH, CTNS, CYTL1, DCN, DGAT1, DGAT2, DLST, DNMT3A, DNMT3B, DPEP1, DSE, DSEL, EGFLAM, EGFR, EIF2B1, EIF2B2,
EIF2B4, ELOVL1, ELOVL2, ELOVL3, ELOVL4, ELOVL5, ELOVL6, ELOVL7, ENOPH1, ENPP1, ETHE1, EXT1, EXT2, EXTL1, EXTL2, EXTL3, FAR1, FAR2, FASN, FMOD, G6PD, GAL3ST3, GAL3ST4, GALNS, GCDH,
GCLC, GCLM, GGCT, GGT1, GGT5, GGT6, GGT7, GGTLC1, GGTLC2, GHR, GLB1, GLCE, GLO1, GLRX2, GLYAT, GNMT, GNS, GOT1, GPAM, GPAT4, GPC1, GPC2, GPC3, GPC4, GPC5,
GPC6, GPX1, GPX4, GSR, GSS, GSTA1, GSTA2, GSTA3, GSTA4, GSTA5, GSTK1, GSTM1, GSTM2, GSTM3, GSTM4, GSTM5, GSTO1, GSTO2, GSTP1, GSTT1, GSTZ1, GXYLT1, HAGH, HEXA, HEXB,
HLCS, HMGCL, HPGDS, HPSE, HS3ST3B1, HS3ST4, HS3ST5, HS6ST1, HS6ST2, HS6ST3, HSD17B12, HSD17B4, HSPG2, HYAL1, HYAL4, IDH1, IDS, IDUA, IGF1, KERA, KYNU, LIAS, LIPT2, LPO, LUM,
MAMDC2, MAT1A, MAT2A, MAT2B, MCCC1, MCCC2, MCEE, MGST1, MGST2, MGST3, MICAL1, MICAL2, MLYCD, MMUT, MPST, MRI1, MSRA, MTAP, MTHFD1, MTHFD2L, MTHFR, MTR, MTRR, MVD, MVK,
NAT8, NCAN, NDNF, NDST1, NDST2, NDST3, NDST4, NFS1, NOX4, NUDT7, OCLN, OGDH, OGN, OMD, OPLAH, OXSM, PAPSS1, PAPSS2, PC, PCCA, PCCB, PCYOX1, PCYOX1L, PDHA1, PDHB,
PDZD11, PHGDH, PIPOX, PMVK, PNKD, PRELP, PXYLP1, SDC1, SDC2, SDC3, SDC4, SLC19A2, SLC19A3, SLC25A1, SLC25A10, SLC26A1, SLC26A2, SLC35B2, SLC35B3, SLC35D1, SLC35D2, SLC5A6, SMS, SOD1, SOD2,
SPOCK2, SPOCK3, SQOR, ST3GAL1, ST3GAL2, ST3GAL3, ST3GAL4, ST3GAL6, STAT5A, STAT5B, SUCLA2, SUCLG1, SUCLG2, SULF1, SULF2, SULT1A1, SULT1A2, SULT1B1, SULT1C2, SULT1C3, SULT1C4, SULT1E1, SULT2A1, SULT2B1, SULT4A1,
SUOX, TDO2, TECR, THEM5, THTPA, TKTL1, TPK1, TPST1, TPST2, TST, TXN, TXN2, TXNDC2, TXNDC8, TXNL1, UST, VCAN, XYLT1, XYLT2
